# contractile vacuolar membrane

Organism: Dictyostelium discoideum
Source: Gene Ontology annotations
Aspect: cellular component
Evidence codes: IBA biological aspect of ancestor; IC inferred by curator; IDA direct assay; IEA electronic annotation; IMP mutant phenotype; TAS traceable author statement

The lipid bilayer surrounding the contractile vacuole.

Genes annotated directly (35):
- vatF (vacuolar H+ ATPase F subunit): located in, TAS PMID:8509452
- patA (P-type ATPase): located in, IDA PMID:7499325; IDA PMID:9885293; IEA
- rabS (Rab GTPase): located in, IDA PMID:27240981
- vatD-1 (vacuolar ATPase subunit DVA41): located in, TAS PMID:8509452
- rab2A (Rab GTPase): is active in, IDA PMID:27240981
- rab14 (Rab GTPase): part of, IDA PMID:23387437
- DDB_G0277971 (vacuolar ATP synthase subunit G): located in, TAS PMID:8509452
- Dd5P4 (RhoGAP domain-containing protein): part of, IDA PMID:31216233
- p2xB (hypothetical protein): is active in, IBA | located in, IDA PMID:19833731; IEA
- pcp (hypothetical protein): located in, IDA PMID:23938384
- vatE (vacuolar H+-ATPase E subunit): located in, TAS PMID:8509452
- vatC (H(+)-transporting ATPase): located in, TAS PMID:8509452
- vatP (vacuolar ATPase proteolipid subunit): is active in, IDA PMID:8126094; TAS PMID:8509452; IC PMID:8838672
- DDB_G0275301 (hypothetical protein): located in, IDA PMID:31216233
- rab11A (Rab GTPase): is active in, IDA PMID:24335649 | located in, IDA PMID:11686306; IEA
- vatM (vacuolar ATPase transmembrane subunit): is active in, IMP PMID:11956322; IDA PMID:16971511; IDA PMID:8126094; IDA PMID:8743951 | located in, IDA PMID:12082150
- rab8A (Rab GTPase): is active in, IDA PMID:22323285
- p2xD (hypothetical protein): is active in, IBA | located in, IDA PMID:19833731; IEA
- p2xE (hypothetical protein): is active in, IBA | located in, IDA PMID:19833731; IEA
- mgp1 (Cdc15/Fes/CIP4 domain-containing protein): is active in, IDA (exists during hypotonic response) PMID:18334553
- lvsA (BEACH domain-containing protein): located in, IDA PMID:15086784; IDA PMID:18636095; IEA
- vatB (vacuolar H+ ATPase B subunit): located in, IDA PMID:8509452; IEA
- vwkA (Alpha kinase family protein): located in, IEA
- DDB_G0280955 (RabGAP/TBC domain-containing protein): located in, IDA PMID:18636095
- DDB_G0275815 (natural resistance-associated macrophage protein): located in, IDA PMID:22992462; IEA
- myoJ (hypothetical protein): colocalizes with, IDA PMID:19687255
- gol (hypothetical protein): located in, IEA
- p2xA (P2X receptor): is active in, IDA PMID:17625565; IDA PMID:22736763; IBA | located in, IEA
- amtB (ammonium transporter): located in, IEA
- vatD-2 (vacuolar ATPase subunit DVA41): located in, TAS PMID:8509452
- vatH (vacuolar ATP synthase subunit H): located in, TAS PMID:8509452
- p2xC (hypothetical protein): is active in, IBA | located in, IDA PMID:19833731; IEA
- phgA (RabGAP/TBC domain-containing protein): located in, IDA PMID:10369671; IEA
- DDB_G0274805 (SH3 domain-containing protein): located in, IDA PMID:24463811
- cpnA (copine A): located in, IDA PMID:16343335

Identifier: GO:0031164
Synonyms: contractile vacuole membrane
Parent terms: is a vacuolar membrane; is a cytoplasmic vesicle membrane; part of contractile vacuole
